# cis-Golgi network

Organism: Bos taurus
Source: Gene Ontology annotations
Aspect: cellular component
Evidence codes: IBA biological aspect of ancestor; IEA electronic annotation; ISS sequence or structural similarity

The network of interconnected tubular and cisternal structures located at the convex side of the Golgi apparatus, which abuts the endoplasmic reticulum.

Genes annotated directly (5):
- ANGEL1 (angel homolog 1): located in, ISS; IEA
- KDELR1 (KDEL endoplasmic reticulum protein retention receptor 1): located in, IEA | is active in, IBA
- RAB30 (RAB30, member RAS oncogene family): located in, ISS; IEA
- RETREG1 (reticulophagy regulator 1): located in, ISS
- SCYL1 (SCY1 like pseudokinase 1): located in, ISS; IEA

Genes annotated directly: located in, IEA (14):
- AKAP9 (A-kinase anchoring protein 9)
- B3GAT3 (beta-1,3-glucuronyltransferase 3)
- BCL9 (BCL9 transcription coactivator)
- COG3 (component of oligomeric golgi complex 3)
- FKTN (fukutin)
- GOLGA5 (golgin A5)
- GOSR1 (golgi SNAP receptor complex member 1)
- IFT20 (intraflagellar transport 20)
- LIMK2 (LIM domain kinase 2)
- RAB3GAP1 (RAB3 GTPase activating protein catalytic subunit 1)
- RER1 (retention in endoplasmic reticulum sorting receptor 1)
- TMED5 (transmembrane p24 trafficking protein 5)
- TRIP11 (thyroid hormone receptor interactor 11)
- YIPF7 (Yip1 domain family member 7)

Genes annotated directly: is active in, IBA | located in, IEA (4):
GOLGA2, LRPAP1, MAP6D1, SLC35H1

Genes annotated directly: is active in, IBA (4):
- KDELR2 (KDEL endoplasmic reticulum protein retention receptor 2)
- MAP6 (microtubule associated protein 6)
- TRAPPC6B (trafficking protein particle complex subunit 6B)
- TRAPPC6A (trafficking protein particle complex subunit 6A)

Further genes annotated to more specific terms (8):
- ATP2C1 (ATPase secretory pathway Ca2+ transporting 1)
- TRAPPC3L (trafficking protein particle complex subunit 3L)
- PLEKHA8 (pleckstrin homology domain containing A8)
- RAB18 (RAB18, member RAS oncogene family)
- TMEM165 (transmembrane protein 165)
- PMEL (premelanosome protein)
- GPR108 (G protein-coupled receptor 108)
- RNF183 (ring finger protein 183)

Identifier: GO:0005801
Synonyms: cis Golgi network
Parent terms: is a intracellular membrane-bounded organelle; part of Golgi apparatus
Child terms with annotated genes: cis-Golgi network membrane (9)
